cyclooxygenase pathway
Mus musculus, Gene Ontology annotations

The chemical reactions and pathways by which prostaglandins are formed from arachidonic acid, and in which prostaglandin-endoperoxide synthase (cyclooxygenase) catalyzes the committed step in the conversion of arachidonic acid to the prostaglandin-endoperoxides PGG2 and PGH2.

Identifier: GO:0019371
Parent terms: is a arachidonate metabolic process; part of prostaglandin biosynthetic process
Aspect: biological process
Evidence codes: IBA biological aspect of ancestor; IDA direct assay; IEA electronic annotation; IGI genetic interaction; IMP mutant phenotype; ISO sequence orthology

Genes annotated directly (13):
- Cthrc1 (collagen triple helix repeat containing 1): involved in, IBA
- Hpgds (hematopoietic prostaglandin D synthase): involved in, IMP PMID:17993463
- Prxl2b (peroxiredoxin like 2B): involved in, IDA PMID:18006499
- Ptgds (prostaglandin D2 synthase (brain)): involved in, IDA PMID:17715133; IMP PMID:17993463
- Ptges (prostaglandin E synthase): involved in, IMP PMID:14566340
- Ptges2 (prostaglandin E synthase 2): involved in, IMP PMID:35228744
- Ptges3 (prostaglandin E synthase 3): involved in, IGI with Ptges PMID:14566340; IMP PMID:17719010
- Ptgis (prostaglandin I2 (prostacyclin) synthase): involved in, IMP PMID:17328923
- Ptgs1 (prostaglandin-endoperoxide synthase 1): involved in, IMP PMID:17993463; IMP PMID:31510878; IMP PMID:9013559; IBA; 3 more
- Ptgs2 (prostaglandin-endoperoxide synthase 2): acts upstream of or within, IDA PMID:1419907 | involved in, IDA PMID:12925531; IMP PMID:17328923; IMP PMID:19357295; IDA PMID:35228744; 4 more
- Sco1 (SCO1 cytochrome c oxidase assembly protein): acts upstream of or within, IMP (occurs in heart) PMID:28973536
- Sigmar1 (sigma non-opioid intracellular receptor 1): involved in, ISO; IEA
- Sphk1 (sphingosine kinase 1): involved in, ISO
